# EPHB2

Organism: Homo sapiens
Source: Harmonizome dataset PhosphoSitePlus Substrates of Kinases
Set type: kinase
Association: substrate-kinase associations from low-throughput or high-throughput phosphoproteomics data
Measurement: association by data aggregation

EPH receptor B2. This gene encodes a member of the Eph receptor family of receptor tyrosine kinase transmembrane glycoproteins. These receptors are composed of an N-terminal glycosylated ligand-binding domain, a transmembrane region and an intracellular kinase domain. They bind ligands called ephrins and are involved in diverse cellular processes including motility, division, and differentiation. A distinguishing characteristic of Eph-ephrin signaling is that both receptors and ligands are competent to transduce a signaling cascade, resulting in bidirectional signaling. This protein belongs to a subgroup of the Eph receptors called EphB. Proteins of this subgroup are distinguished from other members of the family by sequence homology and preferential binding affinity for membrane-bound ephrin-B ligands. Allelic variants are associated with prostate and brain cancer susceptibility. Alternative splicing results in multiple transcript variants. [provided by RefSeq, May 2015] (NCBI Entrez Gene Database, 2048)

Genes (2):
EPHB2, RRAS

Link: http://www.ncbi.nlm.nih.gov/gene/2048
